Gene list: tfdp1
Organism: Homo sapiens
Source: Harmonizome dataset GeneRIF Biological Term Annotations
Set type: biological term
Association: gene-biological term associations from literature-supported statements describing functions of genes
Measurement: association by literature curation
transcription factor Dp-1. This gene encodes a member of a family of transcription factors that heterodimerize with E2F proteins to enhance their DNA-binding activity and promote transcription from E2F target genes. The encoded protein functions as part of this complex to control the transcriptional activity of numerous genes involved in cell cycle progression from G1 to S phase. Alternative splicing results in multiple transcript variants. Pseudogenes of this gene are found on chromosomes 1, 15, and X.[provided by RefSeq, Jan 2009] (NCBI Entrez Gene Database, 7027)

Genes (4):
CDC16, FOXK1, TFDP1, CUL4A
